Organism: Rattus norvegicus
Source: TFLink, small- and large-scale evidence (part 1 of 2)

Targets (4959):
2510039O18Rikl, 2700097O09Rikl, 2810025M15Rikl, 4930488N24Rikl, Aaas, Aadat, Aagab, Aamp, Aasdhppt, Aass, Abca1, Abca7, Abcb10, Abcb1a, Abcb1b, Abcb4, Abcb6, Abcb8, Abcc2, Abcc5, Abcd1, Abcd2, Abcd3, Abce1, Abcf3,
Abcg1, Abhd16a, Abhd17a, Abhd2, Abhd4, Abhd5, Abhd8, Abi1, Abitram, Abl1, Abr, Abraxas1, Abraxas2, Abt1, Abtb1, Abtb3, Acaa1a, Acad10, Acad8, Acad9, Acadsb, Acap2, Acat2l1, Acbd4, Acd,
Acin1, Acly, Aco1, Aco2, Acot1, Acot2, Acot7, Acox3, Acp1, Acp6, Acsl1, Acss1, Acss2, Actl6b, Actmap, Actn3, Actn4, Actr10, Actr1a, Actr1b, Actr3, Actr8, Actrt3, Acy1, Acyp1,
Adam11, Adam15, Adam17, Adam9, Adamts10, Adamts17, Adamts5, Adamts7, Adamtsl2, Adar, Adat1, Adck1, Adck2, Adcy10, Adcy6, Add1, Adgra2, Adgrl3, Adgrv1, Adh5, Adk, Adnp, Adpgk, Adprh, Adprm,
Adra1b, Adrm1, Adsl, Adss2, Adtrp, Aen, Afap1, Afg2b, Aga, Agbl3, Agbl5, Agfg2, Agl, Agmo, Agpat1, Agpat2, Agpat4, Agpat5, Agxt2, Ahctf1, Ahcy, Ahcyl1, Ahcyl2, Ahsa1, Aif1l,
Aifm1, Aimp2, Aip, Airim, Ajm1, Ak6, Ak9, Akap11, Akap13, Akap17a, Akap17b, Akap5, Akap6, Akap8l, Akirin1, Akirin2, Akna, Akr1b10, Akr1b15, Akr1c13, Akr1c19, Akr1c8, Akr7a2, Akt1s1, Akt3,
Aktip, Alas1, Aldh5a1, Aldh6a1, Aldh7a1, Aldh9a1, Aldoa, Alg1, Alg10, Alg11, Alg12, Alg14, Alg2, Alg8, Alk, Alkbh3, Alkbh4, Alkbh8, Aloxe3, Als2, Alyref, Amacr, Ambra1, Amd1, Amdhd2,
Amn1, Amotl2, Ampd3, Anapc10, Anapc11, Anapc13, Anapc16, Anapc4, Angel1, Angpt1, Ank3, Ankfy1, Ankh, Ankhd1, Ankle1, Ankmy1, Ankra2, Ankrd13a, Ankrd13c, Ankrd17, Ankrd27, Ankrd29, Ankrd33b, Ankrd37, Ankrd45,
Ankrd49, Ankrd52, Ankrd54, Ankrd55, Ankrd6, Anks1a, Ano2, Ano3, Ano6, Anp32a, Anxa4, Anxa7, Aox1, Ap2a1, Ap2s1, Ap3d1, Ap3m1, Ap3s1, Ap4b1, Ap4e1, Ap4m1, Ap5m1, Ap5s1, Apba1, Apbb1,
Apbb3, Apc2, Apex2, Aph1a, Api5, Apip, Apmap, Apoa5, Apobec3, Apoc4, Apod, Apoe, Apold1, Aqp11, Aqr, Arb2a, Arc, Arcn1, Arf1, Arf2, Arf3, Arf4, Arf5, Arf6, Arfgap2,
Arfgap3, Arfip1, Arhgap1, Arhgap11a, Arhgap12, Arhgap19, Arhgap20, Arhgap21, Arhgap22, Arhgap24, Arhgap35, Arhgdia, Arhgef12, Arhgef26, Arhgef3, Arhgef39, Arid1b, Arid2, Arid3a, Arih1, Arih2, Arl1, Arl10, Arl13b, Arl14ep,
Arl16, Arl2, Arl2bp, Arl5b, Arl6, Arl6ip1, Arl6ip5, Arl6ip6, Arl8b, Armc1, Armc10, Armc5, Armh1, Arnt2, Arpc1a, Arpc3, Arpc4, Arpc5, Arpp19, Arrb1, Arrb2, Arrdc2, Arrdc3, Arsk, Arv1,
Asah1, Asap2, Asb7, Asb8, Ascc1, Ascl4, Asf1a, Asf1b, Ash1l, Ash2l, Asmtl, Aspa, Asph, Asphd1, Asphd2, Aspm, Aspscr1, Ass1, Atcay, Ate1, Atf2, Atf4, Atf5, Atf6, Atf6b,
Atf7, Atg101, Atg12, Atg16l1, Atg16l2, Atg2a, Atg4b, Atg4d, Atic, Atl2, Atl3, Atm, Atoh8, Atosa, Atox1, Atp13a1, Atp1b1, Atp5f1b, Atp5f1c, Atp5f1d, Atp5f1e, Atp5if1, Atp5mc1, Atp5mc2, Atp5mc3,
Atp5mk, Atp5pd, Atp5po, Atp6v0a1, Atp6v0c, Atp6v0d1, Atp6v0e1, Atp6v0e2, Atp6v1c2, Atp6v1d, Atp6v1e1, Atp6v1f, Atp6v1g2, Atp7b, Atp9b, Atpsckmt, Atraid, Atxn10, Atxn1l, Atxn2l, Atxn3, Atxn7l1, Atxn7l2, Atxn7l3b, Aup1,
Avl9, Azi2, B3galnt2, B3galt6, B3gat3, B4galt5, Bace1, Bace2, Bak1, Bambi, Banp, Bard1, Baz1b, Baz2b, Bbs2, Bbs5, Bbs9, Bcam, Bcan, Bcap31, Bcas1, Bcas2, Bcat1, Bccip, Bcdin3d,
Bckdk, Bcl6, Bcl9l, Bclaf3, Bcs1l, Bdh2, Bdp1, Becn1, Bend5, Bet1l, Bfar, Bicd2, Bin1, Birc6, Blcap, Blmh, Bloc1s3, Bloc1s4, Bloc1s5, Bloc1s6, Bltp2, Blvrb, Bmal1, Bmp2k, Bms1,
Bmyc, Bnip3, Bod1, Bod1l1, Bola1, Bop1, Borcs5, Borcs6, Borcs8, Bpifb1, Brap, Brat1, Brca1, Brca2, Brcc3, Brd10, Brd4, Brd7, Brf1, Brf2, Bricd5, Brinp3, Brix1, Brms1l, Brpf3,
Bsdc1, Bsg, Btaf1, Btbd10, Btd, Btg1, Btg3, Btn2a2, Btrc, Bub1, Bub3, Bud23, Bysl, Bzw1, C10h17orf100, C10h17orf75, C12h12orf43, C13h1orf53, C15h14orf119, C16h10orf53, C17h9orf153, C19h19orf53, C1h10orf143, C1h10orf88, C1h11orf16,
C1h11orf58, C1h11orf98, C1h19orf81, C1ql2, C1qtnf1, C1qtnf5, C2cd2l, C2cd3, C2cd4b, C2cd5, C2h3orf80, C2h4orf46, C2h5orf22, C3h11orf91, C3h9orf78, C4h2orf42, C4h2orf68, C5h1orf122, C5h1orf159, C5h1orf174, C5h1orf50, C5h8orf88, C5h9orf43, C8b, C8h11orf65,
C9, Ca11, Ca6, Cab39, Cabin1, Cables2, Cabyr, Cacfd1, Cacna1h, Cacnb2, Cacnb4, Cacng2, Cacng3, Cactin, Cacybp, Calb2, Cald1, Calm1, Calm2, Calm3, Calr, Calr3, Calu, Camk2d, Camk2g,
Camlg, Camsap1, Camsap2, Camsap3, Camta1, Camta2, Cand1, Canx, Capn15, Capn7, Caprin1, Caprin2, Capza2, Card10, Carhsp1, Carm1, Carmil1, Casc3, Casd1, Caskin2, Casp12, Casp2, Casp3, Casp8ap2, Casp9,
Casq1, Casr, Castor2, Catsper2, Cavin4, Cbs, Cbx7, Cby1, Cc2d1b, Ccar2, Ccdc107, Ccdc112, Ccdc117, Ccdc12, Ccdc126, Ccdc13, Ccdc138, Ccdc14, Ccdc150, Ccdc159, Ccdc163, Ccdc174, Ccdc178, Ccdc181, Ccdc184,
Ccdc185, Ccdc191, Ccdc30, Ccdc34, Ccdc38, Ccdc62, Ccdc66, Ccdc68, Ccdc71l, Ccdc82, Ccdc87, Ccdc90b, Ccdc92b, Ccin, Ccl28, Ccm2, Ccn1, Ccn2, Ccna2, Ccnb1, Ccnc, Ccnd1, Ccnd2, Ccnf, Ccng1,
Ccng2, Ccni, Ccnk, Ccnl2, Ccnt1, Ccnt2, Ccny, Ccnyl1, Ccpg1, Ccs, Cct2, Cct3, Cct5, Cct6a, Cct7, Cct8, Ccz1, Cd164, Cd2ap, Cd2bp2, Cd300e, Cd320, Cd36l1, Cd47, Cd81,
Cdc16, Cdc20, Cdc25a, Cdc26, Cdc34, Cdc40, Cdc45, Cdc5l, Cdc6, Cdc7, Cdc73, Cdca2, Cdca3, Cdca8, Cdh2, Cdh20, Cdin1, Cdip1, Cdipt, Cdk1, Cdk10, Cdk11b, Cdk12, Cdk13, Cdk14,
Cdk17, Cdk19, Cdk2, Cdk20, Cdk5, Cdk5r1, Cdk5r2, Cdk5rap1, Cdk5rap2, Cdk5rap3, Cdkn1b, Cdkn2a, Cdkn2aip, Cdkn3, Cdnf, Cdon, Cdpf1, Cdr2, Cds1, Cds2, Cdt1, Cdv3, Cdx2, Cdyl, Cebpz,
Cela3b, Celf4, Celf6, Celsr3, Cenpa, Cenpe, Cenpi, Cenpl, Cenpn, Cenpo, Cenpt, Cenpu, Cenpw, Cep104, Cep112, Cep120, Cep131, Cep19, Cep290, Cep295, Cep350, Cep41, Cep44, Cep55, Cep57,
Cep63, Cep72, Cep76, Cep85, Cep85l, Cep89, Cers6, Cert1, Ces1c, Ces1f, Ces2g, Cfap157, Cfap20, Cfap210, Cfap410, Cfap70, Cfap95, Cfap96, Cfap97, Cfhr4, Cfl1, Cflar, Cgn, Cgrrf1, Ch25h,
Chac1, Chaf1a, Chaf1b, Chchd2l2, Chchd3, Chchd4, Chchd5, Chchd6, Chd2, Chd3, Chd6, Chd7, Chd8, Chek1, Chfr, Chka, Chkb, Chm, Chmp1a, Chmp2a, Chmp2b, Chmp5, Chmp6, Chmp7, Chordc1,
Chp1, Chpf, Chrdl2, Chrm5, Chst14, Chst15, Chtf18, Chtop, Churc1, Ciao1, Ciao2a, Ciao2b, Ciao3, Ciapin1, Ciart, Cib4, Cilk1, Cimip7, Cinp, Cip2a, Cipc, Cirbp, Cited2, Cited4, Ciz1,
Ckap2l, Cks1b, Clasp1, Clasp2, Clasrp, Clcn6, Cldn1, Cldn24, Cldnd1, Clec16a, Clec3b, Clic4, Clip1, Clk1, Clk2, Cln8, Clns1a, Clpb, Clptm1, Clpx, Clta, Cltc, Clu, Cluh, Clxn,
Cmc1, Cmtm5, Cmtr1, Cmtr2, Cnbp, Cndp2, Cnep1r1, Cnga1, Cnih1, Cnksr3, Cnn3, Cnnm2, Cnot11, Cnot3, Cnot4, Cnot7, Cnppd1, Cnpy1, Cnpy2, Cnpy3, Cnpy4, Cntln, Cntn1, Cntn6, Cntrob,
Coa4, Coa5, Coasy, Cobl, Cog2, Cog3, Cog8, Col11a2, Col23a1, Colgalt1, Commd10, Commd3, Commd4, Commd8, Comt, Comtd1, Cop1, Copa, Copb1, Cope, Copg1, Cops3, Cops4, Cops8, Cops9,
Coq10a, Coq4, Coq6, Coq7, Coq8b, Coq9, Coro1b, Coro1c, Coro2b, Coro7, Cox11, Cox18, Cox19, Cox4i1, Cox5a, Cox5b, Cox6a1, Cox6b1, Cox6c-ps1, Cox7a2, Cox7b, Cox7c, Cox8a, Coxfa4, Cp,
Cpn1, Cpne4, Cpox, Cpsf3, Cpsf6, Cpsf7, Cptp, Crat, Creb1, Creb3, Crebrf, Crebzf, Creld1, Creld2, Crem, Crkl, Crls1, Crnkl1, Crocc, Crot, Crtac1, Crtc1, Cryba1, Cryz, Cryzl1,
Cs, Cse1l, Csgalnact2, Csnk1a1, Csnk1d, Csnk1g2, Csnk2b, Cstb, Cstf2t, Ctbp1, Ctc1, Ctdnep1, Ctdp1, Ctdsp1, Ctnnbl1, Ctns, Ctr9, Ctsa, Ctsf, Ctsql1, Cttnbp2nl, Cuedc2, Cul2, Cul3, Cul4a,
Cul9, Cuta, Cux1, Cwc25, Cwc27, Cwf19l2, Cx3cl1, Cxcl10, Cxcl12, Cxcl3, Cxcl6, Cxcl9, Cxcr4, Cxhxorf38, Cxxc1, Cyb561d2, Cyb5d1, Cyb5r3, Cyb5r4, Cybc1, Cyc1, Cyfip1, Cyp2c22, Cyp2c6, Cyp2j10,
Cyp2u1, Cyp46a1, Cyp51, Cyp7a1, Cyren, Cyth2, Dab1, Dach1, Dact3, Dad1, Daglb, Dalrd3, Dap3, Dapk3, Dapl1, Dars1, Dars2, Daxx, Dazap1, Dbndd2, Dbp, Dcaf11, Dcaf13, Dcaf15, Dcaf5,
Dcaf6, Dcaf7, Dcaf8, Dcdc2a, Dck, Dclk1, Dclre1a, Dclre1b, Dclre1c, Dcp1a, Dcph1, Dctn2, Dctn3, Dctn4, Dctpp1, Dcun1d3, Dcun1d5, Ddb2, Ddhd1, Ddhd2, Ddias, Ddit3, Ddit4, Ddost, Ddr1,
Ddt, Ddx17, Ddx18, Ddx20, Ddx23, Ddx24, Ddx25, Ddx27, Ddx28, Ddx39a, Ddx39b, Ddx3x, Ddx41, Ddx47, Ddx49, Ddx5, Ddx50, Ddx51, Ddx54, Degs1, Dennd10, Dennd11, Dennd2b, Dennd3, Dennd6a,
Dennd6b, Denr, Depdc5, Deptor, Derl1, Derl2, Desi1, Desi2, Dffa, Dffb, Dgat1, Dgke, Dguok, Dhcr24, Dhdds, Dhdh, Dhps, Dhrs7, Dhrs7b, Dhrsx, Dhx16, Dhx29, Dhx32, Dhx33, Dhx35,
Dhx36, Dhx37, Dhx38, Dhx8, Dhx9, Diablo, Diablol1, Diaph1, Diaph3, Dipk2a, Disp1, Dkc1, Dlec1, Dlg3, Dlg5l15, Dlgap1, Dlst, Dlx1, Dmap1, Dmd, Dmkn, Dmrt3, Dmwd, Dmxl1, Dnaaf10,
Dnaaf5, Dnaaf9, Dnah2, Dnah5, Dnah7, Dnai1, Dnai2, Dnai7, Dnaja1, Dnajb11, Dnajb12, Dnajb4, Dnajb5, Dnajb9, Dnajc1, Dnajc12, Dnajc14, Dnajc16, Dnajc17, Dnajc18, Dnajc19, Dnajc2, Dnajc22, Dnajc27, Dnajc30,
Dnajc4, Dnajc5, Dnajc7, Dnajc8, Dnajc9, Dnal4, Dnali1, Dnase1l1, Dnase1l3, Dnmt1, Dnpep, Dnph1, Dnttip2, Dock6, Dock7, Dock9, Dohh, Dok1, Dolk, Dolpp1, Dorip1, Dot1l, Dpf3, Dph1, Dph2,
Dph5, Dpm1, Dpm2, Dpm3, Dpp7, Dpp8, Dpp9, Dpy30, Dpyd, Dpys, Dpysl2, Dpysl3, Dpysl5, Dram1, Drap1, Drc2, Drc3, Drc4, Drd4, Drg1, Drg2, Drosha, Dsn1, Dstn, Dstyk,
Dtl, Dtna, Dtwd2, Dtx3l, Dtymk, Dus2, Dus3l, Dusp1, Dusp10, Dusp15, Dusp16, Dusp23, Dusp4, Dusp5, Dusp6, Dusp7, Dut, Dux4, Dvl1, Dxo, Dync1i2, Dync1li2, Dync2i1, Dynll1, Dynlrb1,
Dynlt1, Dynlt2, Dynlt2b, Dzip1, E2f3, E4f1, Eapp, Ebf1, Ebp, Ech1, Eci2, Ecpas, Ect2, Eda2r, Edaradd, Edem1, Edem2, Edn1, Edrf1, Eed, Eef1b2, Eef1e1, Eef1g, Eeig1, Efcab11,
Efcab14, Efcab6, Efl1, Efna1, Efna4, Efs, Egfr, Egln2, Egr3, Ehd1, Ehd3, Ehd4, Ehhadh, Ehmt1, Eid2b, Eif1, Eif1a, Eif2ak2, Eif2ak3, Eif2b1, Eif2b4, Eif2d, Eif2s1, Eif2s3, Eif3b,
Eif3c, Eif3d, Eif3f, Eif3g, Eif3j, Eif4a1, Eif4a2, Eif4a3, Eif4b, Eif4e, Eif4ebp3, Eif4enif1, Eif4g2, Eif5a, Elac2, Elavl1, Elavl2, Elf3, Elfn1, Elk4, Elmo3, Elmod2, Elmod3, Eloa2l, Eloc,
Elof1, Elovl1, Elp1, Elp2, Elp3, Elp6, Emc1, Emc10, Emc2, Emc4, Emc6, Emc7, Emc8, Emd, Emg1, Emilin1, Eml2, Eml5, Eml6, En1, Enc1, Endog, Engase, Eno4, Enoph1,
Enox2, Enpp2, Ensa, Entpd6, Entpd7, Entr1, Eny2, Eola1, Eomes, Ep300, Epb41l4a, Epc1, Epdr1, Epg5, Ephb1, Ephb3, Epm2a, Epm2aip1, Eprs1, Eps15l1, Ercc1, Ercc3, Ercc5, Ercc6, Ercc8,
Erf, Erfe, Erg28, Ergic3, Erh, Eri1, Eri3, Erich1, Erich5, Erlec1, Erlin2, Ermard, Ermp1, Ero1b, Erp29, Erp44, Errfi1, Esco2, Esd, Esf1, Esrp2, Esrra, Esrrg, Ess2, Esyt1,
Esyt2, Etf1, Etfa, Etfb, Etfbkmt, Etfdh, Etnk2, Ets2, Etv1, Etv4, Etv6, Evi2a, Evi5l, Ewsr1, Exd1, Exo5, Exoc5, Exoc8, Exog, Exosc10, Exosc2, Exosc4, Exosc7, Extl1, Extl2,
Ezh2, F2, F2r, Faap100, Faap24, Fadd, Fads1, Fads2, Faf2, Fam107b, Fam110a, Fam110b, Fam114a1, Fam149b1, Fam161b, Fam167a, Fam168a, Fam168b, Fam174a, Fam181b, Fam204a, Fam219a, Fam220a, Fam222a, Fam227b,
Fam43a, Fam53a, Fam72a, Fam76b, Fam81b, Fam89b, Fam8a1, Fam91a1, Fam98a, Fam98c, Fan1, Fancb, Fancc, Fance, Fancf, Fancg, Fancm, Fank1, Far1, Farsb, Fastk, Fastkd1, Fastkd2, Fastkd3, Faul1,
Fbf1, Fbn1, Fbxl12, Fbxl13, Fbxl20, Fbxo16, Fbxo21, Fbxo28, Fbxo30, Fbxo31, Fbxo33, Fbxo36, Fbxo46, Fbxo8, Fbxo9, Fbxw10, Fbxw11, Fbxw7, Fchsd1, Fchsd2, Fcrla, Fdps, Fdx2, Fdxacb1, Fdxr,
Fem1a, Fem1c, Fen1, Fermt1, Ffar3, Ffar4, Fga, Fgb, Fgd6, Fgf19, Fgfr1op2, Fgfr4, Fggy, Fgl2, Fhod3, Fig4, Filip1l, Fip1l1, Fiz1, Fkbp1a, Fkbp7, Flad1, Flcn, Flot1, Flrt2,
Flt3lg, Flvcr1, Fmc1, Fmn1, Fmo4, Fn3krp, Fnbp4, Fnip2, Fos, Fosb, Fosl1, Fosl2, Foxa2, Foxc2, Foxi3, Foxj3, Foxo3, Foxo6, Foxp2, Foxr2, Foxred1, Fpgt, Frat2, Frg1, Frmd4b,
Frmd6, Frmd7, Frs3, Fscn1, Fsip1, Ftl1, Fto, Ftsj1, Ftsj3, Fubp1, Fuca1, Fundc2, Fus, Fut7, Fuz, Fxr2, Fyco1, Fyn, Fzd1, Fzd6, Fzd9, G0s2, G2e3, G3bp1, G6pc1,
Gab1, Gabarap, Gabarapl1, Gabarapl2, Gabra2, Gabrg1, Gadd45a, Gadd45g, Gal3st1, Gale, Galns, Galnt3, Gan, Gapdh, Gapvd1, Garin5a, Gart, Gas1, Gas2, Gbf1, Gbx1, Gcat, Gcdh, Gcsh, Gdap2,
Gdf5, Gdi2, Gdpd1, Gdpd2, Gemin6, Get3, Gfi1, Gfm2, Gfpt1, Gfus, Gga2, Ggnbp1, Ggnbp2, Ggt7, Ghsr, Gid8, Gin1, Ginm1, Gins2, Gins3, Gipc1, Gja3, Gjc1, Gkn3, Gla,
Glb1l, Glb1l2, Glcci1, Gle1, Gli1, Gli2, Glmn, Glod4, Glra2, Glrx3, Gls, Glt6d1, Glud1, Glul, Glyatl1, Gm2a, Gmcl1, Gmnn, Gmppa, Gmppb, Gmps, Gna12, Gnai3, Gnao1, Gnas,
Gnb1l, Gnb2, Gng7, Gnpat, Gnpnat1, Golga1, Golga2, Golga3, Golga7, Golgb1, Golim4, Golm2, Golph3, Golph3l, Golt1b, Gon4l, Gon7, Gopc, Gorab, Gorasp2, Gosr1, Gosr2, Gpalpp1, Gpank1, Gpat4,
Gpatch1, Gpatch2, Gpatch2l, Gpatch3, Gpbp1, Gpc1, Gpc2, Gpi, Gpkow, Gpld1, Gpm6b, Gpn1, Gpn2, Gpr107, Gpr108, Gpr150, Gpr155, Gpr158, Gpr165, Gpr180, Gpr19, Gpr3, Gpr37, Gpr62, Gprc5b,
Gpsm2, Gpt2, Gpx2, Gpx4, Gramd1c, Grb2, Grhpr, Gria4, Grid1, Grik2, Grin1, Grin2d, Grip1, Gripap1, Grk4, Grk5, Grk6, Grm5, Grpr, Gsc, Gsdmd, Gsdme, Gsk3b, Gsr, Gss,
Gstm2, Gstm6, Gstm7, Gsto2, Gstp1, Gsx1, Gtf2a1, Gtf2b, Gtf2f1, Gtf2f2, Gtf2h1, Gtf2h5, Gtf2i, Gtf2ird1, Gtf3c1, Gtf3c2, Gtf3c3, Gtf3c6, Gtpbp1, Gtpbp10, Gtpbp3, Gtpbp4, Gtpbp8, Gtse1, Gucd1,
Gucy1b1, Guf1, Guk1, Gusb, Gys1, Gzf1, H1f5, H1f8, H2ac12, H2ac20, H2ac4, H2az1, H2az2, H2bc12, H2bc21, H2bc27, H2bc3, H3c15, H3f3b, H4c2, Habp2, Habp4, Hacd3, Hacl1, Hacl2,
Hadh, Hadha, Hand2, Hapln1, Hapln4, Hapstr1, Harbi1, Has2, Haspin, Haus3, Haus5, Haus8, Hba-a2, Hba1, Hbegf, Hbp1, Hccs, Hcfc1r1, Hdac1, Hdac2, Hdac4, Hdac8, Hddc3, Hdgf, Hdgfl2,
Hdhd3, Hdhd5, Hdlbp, Heatr3, Hectd4, Helq, Hepacam, Herc1, Herc2, Herc3, Herc4, Herpud2, Hes1, Hes6, Hesx1, Hexim1, Hexim2, Hgd, Hgh1, Hhex, Hibch, Hif1a, Hif1an, Higd1c, Higd2a,
Hikeshi, Hint2, Hip1, Hipk1, Hirip3, Hist1h1c, Hist1h2ac, Hist1h2af, Hist1h2bh, Hist1h2bo, Hist1h2bq, Hjurp, Hltf, Hmces, Hmcn1, Hmg20b, Hmgb2, Hmgcl, Hmgcr, Hmgn3, Hmmr, Hmox1, Hmx3, Hnf1b, Hnf4g,
Hnrnpa0, Hnrnpa1, Hnrnpa3, Hnrnpc, Hnrnpd, Hnrnpdl, Hnrnpf, Hnrnph1, Hnrnph3, Hnrnpk, Hnrnpl, Hnrnpr, Hnrnpul1, Hnrnpul2, Homer1, Hoxb6, Hpdl, Hpf1, Hps4, Hps5, Hps6, Hpx, Hras, Hrob, Hs2st1,
Hsbp1, Hsd11b1, Hsd17b12, Hsd17b6, Hsd17b7, Hsd3b3, Hsd3b7, Hsdl2, Hsf1, Hsf4, Hsp90ab1, Hsp90b1, Hspa13, Hspa14, Hspa2, Hspa4, Hspa5, Hspa8, Hspa9, Hspb6, Hspb9, Hspbap1, Hspbp1, Hspd1, Hspe1,
Hsph1, Htr2b, Htra2, Htt, Hyal3, Hyou1, Hypk, Iars2, Icam5, Id1, Id2, Ide, Idh3g, Idnk, Ier5, Ier5l, Iffo1, Iffo2, Ifi30, Ifitm10, Ifna12l, Ifna5, Ifnar1, Ifngr1, Ifrd1,
Ift122, Ift20, Ift25, Ift27, Ift46, Ift56, Ift57, Ift70b, Ift74, Ift80, Igbp1, Igdcc3, Igfbp1, Ighmbp2, Igkv2-112l2, Igsf9, Ik, Ikzf2, Ikzf3, Ikzf5, Il1rap, Ilf2, Ilf3, Ilrun, Inafm1,
Inava, Incenp, Ing3, Inhbc, Inip, Inka2, Ino80e, Inpp4a, Inpp5a, Inpp5e, Inpp5f, Inpp5k, Insig1, Insig2, Ints10, Ints13, Ints15, Ints2, Ints3, Ints4, Ints6, Ints7, Ints9, Ip6k2, Ipo5,
Ipp, Ippk, Iqcc, Iqch, Iqgap1, Iqsec1, Irak1, Irak3, Irak4, Ireb2, Irf1, Irf2bp1, Irf2bpl, Irf3, Irf9, Irgq, Irs2, Isca1, Isca2, Iscu, Islr2, Ism2, Isoc2a, Itga3, Itgav,
Itgb1, Itgb3, Itpr1, Itprid2, Itsn2, Izumo4, Jagn1, Jarid2, Jdp2, Jhy, Jkamp, Jmjd1c, Jmjd7, Josd2, Jrk, Jrkl, Jtb, Junb, Kank3, Kat14, Kat2a, Kat6a, Kat7, Kat8, Katnal2,
Katnb1, Katnbl1, Kbtbd2, Kbtbd4, Kbtbd6, Kcnab3, Kcnc3, Kcne4, Kcne5, Kcnj10, Kcnj2, Kcnk10, Kctd1, Kctd13, Kctd19, Kctd2, Kctd20, Kctd4, Kctd5, Kctd9, Kdm1a, Kdm1b, Kdm2a, Kdm3a, Kdm4b,
Kdm4c, Kdm5c, Kdsr, Khdc4, Khdrbs1, Khk, Khsrp, Kiaa0586, Kiaa1107, Kiaa1191, Kiaa1958, Kiaa2012, Kidins220, Kif11, Kif12, Kif13a, Kif16b, Kif18b, Kif1a, Kif1b, Kif20a, Kif24, Kif26b, Kif2a, Kif3b,
Kif3c, Kif5c, Kif7, Kifap3, Kifc1, Kin, Kiz, Klc2, Klc4, Klf10, Klf3, Klf6, Klf9, Klhdc1, Klhdc10, Klhdc2, Klhdc3, Klhdc9, Klhl10, Klhl11, Klhl13, Klhl17, Klhl21, Klhl25, Klhl41,
Klhl5, Klhl7, Kmt2b, Kmt5b, Kmt5c, Knstrn, Kntc1, Kpna2, Kpna4, Kpna6, Kras, Kremen2, Krr1, Krt80, Krt86, Krtap12-2, Krtap13-2, Ksr1, Kxd1, L1td1, L3hypdh, L3mbtl2, Lactb, Lage3, Lama3,
Lama4, Lamp1, Lamtor2, Lamtor3, Lamtor4, Lancl1, Laptm4a, Laptm4b, Large1, Larp7, Lars1, Lasp1, Lca5, Lce1m, Lclat1, Lcmt2, Ldah, Ldlr, Lect2, Lekr1, Leng1, Leng8, Lepr, Leprot, Letm2,
Lgmn, Lhfpl6, Lhpp, Lhx4, Lig1, Lig3, Lig4, Lima1, Limd2, Limk1, Lims1, Lin37, Lin52, Lin7c, Lix1l, Llgl1, Llgl2, Lman1, Lman2, Lman2l, Lmbr1l, Lmbrd2, Lmf1, Lmf2, Lmnb1,
Lmo4, Lmx1b, LOC100125386, LOC100360244, LOC100363782, LOC100912365, LOC100912836, LOC102547344, LOC102555635, LOC103691261, LOC103691310, LOC362863, LOC499584, LOC500877, LOC501233, LOC680222, Lonp2, Lonrf1, Loxl3, Loxl4, Lpar6, Lpgat1, Lratd1, Lrba, Lrch4,
Lrcol1, Lrfn4, Lrif1, Lrig3, Lrp6, Lrp8, Lrpprc, Lrrc14, Lrrc24, Lrrc27, Lrrc28, Lrrc29, Lrrc32, Lrrc41, Lrrc42, Lrrc46, Lrrc49, Lrrc4b, Lrrc56, Lrrc58, Lrrc59, Lrrc61, Lrrc73, Lrrc75b, Lrrc8a,
Lrriq3, Lrrk2, Lrrtm2, Lrrtm3, Lrwd1, Lsamp, Lsg1, Lsm10, Lsm11, Lsm14a, Lsm14b, Lsm2, Lsm3, Lsm4, Lsm5, Lsm6, Lsm8, Lsr, Lss, Ltn1, Luc7l1, Luc7l2, Luc7l3, Lyc2, Lypd6,
Lypd6b, Lyrm2, Lyrm7, Lzts2, Maco1, Macroh2a1, Macroh2a2, Mad1l1, Mad2l1, Madd, Maea, Maf, Maf1, Mafa, Mafb, Maff, Mafg, Maged1, Mageh1, Magi1, Magi3, Magoh, Magohb, Magt1, Mak16,
Man1a1, Man1b1, Man2c1, Manea, Manf, Maoa, Map2k2, Map2k7, Map3k11, Map3k13, Map3k3, Map3k9, Map4, Map4k1, Map4k2, Map7, Map7d1, Mapk10, Mapk14, Mapk1ip1, Mapk4, Mapk8, Mapk8ip3, Mapkap1, Mapre1,
Marchf3, Marchf5, Marchf7, Marcks, Marcksl1, Mars1, Mast3, Mast4, Mat1a, Mat2a, Matn1, Matr3, Mau2, Maz, Mbd1, Mbd2, Mbd3, Mbd4, Mblac1, Mbnl2, Mbp, Mbtps1, Mbtps2, Mccc1, Mccc2,
Mcee, Mcfd2, Mcm10, Mcm3, Mcm4, Mcm5, Mcm7, Mcoln1, Mcph1, Mcpt1l2, Mcts1, Mdc1, Mdfic, Mdh1b, Mdh2, Mdm4, Mdn1, Me1, Me2, Mea1, Mecr, Med1, Med12l, Med13, Med16,
Med19, Med20, Med21, Med23, Med24, Med25, Med26, Med27, Med29, Med31, Med4, Med7, Mef2a, Megf8, Megf9, Meis1, Meis2, Men1, Mest, Mettl16, Mettl18, Mettl21a, Mettl23, Mettl26, Mettl3,
Mettl9, Mex3b, Mex3c, Mfge8, Mfn2, Mfng, Mfsd1, Mfsd11, Mfsd12, Mfsd13b, Mfsd14a, Mfsd8, Mgat1, Mgat5b, Mgme1, Mgrn1, Mgst1, Mia2, Mia3, Mib1, Micall2, Micos10, Micos13, Micu2, Micu3,
Mid1ip1, Mideas, Midn, Mif4gd, Miga2, Mims1, Mindy2, Mindy4, Mipep, Mipol1, Mis18a, Mki67, Mkks, Mkln1, Mknk2, Mkrn1, Mkrn2, Mkrn3, Mlec, Mlf1, Mlh1, Mllt1, Mlx, Mlxip, Mmaa,
Mmab, Mmachc, Mmd, Mme, Mmgt1, Mmp16, Mmp19, Mmp7, Mms19, Mms22l, Mnat1, Mnda, Mns1, Mnt, Moap1, Mob1a, Mob1b, Mob3a, Mob4, Mobp, Mocs3, Mon1a, Mon1b, Morc3, Morn4,
Mospd2, Mospd3, Mpc2, Mpdu1, Mphosph10, Mphosph6, Mphosph8, Mplkip, Mpp2, Mpv17l2, Mpzl1, Mpzl3, Mre11, Mrfap1, Mrm3, Mrnip, Mrpl1, Mrpl10, Mrpl11, Mrpl12, Mrpl13, Mrpl15, Mrpl16, Mrpl18, Mrpl2,
Mrpl20, Mrpl21, Mrpl24, Mrpl32, Mrpl33, Mrpl34, Mrpl35, Mrpl38, Mrpl4, Mrpl42, Mrpl43, Mrpl47, Mrpl49, Mrpl50, Mrpl51, Mrpl57, Mrps11, Mrps12, Mrps14, Mrps16, Mrps17, Mrps18c, Mrps2, Mrps21, Mrps22,
Mrps23, Mrps25, Mrps26, Mrps27, Mrps31, Mrps7, Mrps9, Mrs2, Mrtfa, Mrto4, Ms4a10, Msantd2, Msantd4, Msantd7, Msc, Msh5, Msh6, Msl1, Msl2, Msra, Msrb3, Msto1, Msx3, mt-Atp6, mt-Cytb,
Mtarc2, Mtch1, Mtch2, Mtco2, Mtco3, Mtdh, Mterf1, Mtf2, Mtfmt, Mtfr1l, Mtfr2, Mthfd1, Mthfd1l, Mtmr10, Mtmr12, Mtmr14, Mtmr2, Mtmr3, Mtmr7, Mtmr9, Mtnd2, Mtnd6, Mto1, Mtor, Mtpap,
Mtrex, Mtrf1, Mtrf1l, Mtrfr, Mtrr, Mtss1, Mturn, Mtus1, Mtx1, Muc1, Mug1, Mug5, Mus81, Mvb12a, Mvb12b, Mvp, Mx1, Mx2, Mxd1, Mxd3, Mxi1, Mxra8, Myb, Mybbp1a, Mybl1

Transcription factor: Tcf7l2 (transcription factor 7 like 2)
